# GW856804X

Organism: Homo sapiens
Source: Probes & Drugs

Targets (14):
- GAK (cyclin G associated kinase): inhibitor; biochemical pActivity 6.0
- EPHA2 (EPH receptor A2): inhibitor; biochemical pActivity 6.12
- KDR (kinase insert domain receptor): biochemical pActivity 5.72
- TNIK (TRAF2 and NCK interacting kinase): inhibitor; biochemical pActivity 6.02
- EPHA1 (EPH receptor A1): inhibitor; biochemical pActivity 6.51
- EPHA5 (EPH receptor A5): inhibitor; biochemical pActivity 5.92
- RIPK2 (receptor interacting serine/threonine kinase 2): inhibitor; biochemical pActivity 6.32
- HSP90B1 (heat shock protein 90 beta family member 1): inhibitor; biochemical pActivity 5.8
- TGFBR2 (transforming growth factor beta receptor 2): inhibitor; biochemical pActivity 6.29
- EPHA4 (EPH receptor A4): inhibitor; biochemical pActivity 5.75
- EPHB4 (EPH receptor B4): inhibitor; biochemical pActivity 6.15; cellular pActivity 7.72
- EPHB2 (EPH receptor B2): inhibitor; biochemical pActivity 5.82
- RIPK3 (receptor interacting serine/threonine kinase 3): inhibitor; biochemical pActivity 6.71
- MAP4K4 (mitogen-activated protein kinase kinase kinase kinase 4): inhibitor; biochemical pActivity 5.82
